Kinase: TTBK2 (tau tubulin kinase 2)
Species: Homo sapiens
Database: KEA3, The Kinase Library library
Content: substrates predicted from peptide-array kinase motifs

Predicted substrates (815):
AADAC, ABCB1, ABCC5, ABCE1, ABHD11, ABL1, ABL2, ACACB, ACAP2, ACIN1, ADCY9, ADD1, ADORA2A, ADSL, AFAP1, AFAP1L2, AFDN, AHNAK, AHNAK2, AIFM1, AK2, AKAP12, AKR7A2, AKT2, ALKBH5,
ALX1, AMOTL2, AMPD2, ANAPC5, ANKHD1, ANKIB1, ANKRD11, ANKS1A, ANTXR1, ANTXR2, ANXA1, ANXA11, ANXA2, AP1G1, AP3S1, ARF1, ARF3, ARFGAP2, ARFGEF3, ARHGAP17, ARHGAP35, ARHGAP9, ARHGEF11, ARHGEF2, ARL6IP6,
ARVCF, ARX, ASAP2, ASPHD1, ATAD2B, ATG2A, ATG4B, ATN1, ATP1B3, ATP5IF1, ATP7A, ATP9A, ATRIP, ATXN2L, BAG2, BAG3, BAIAP2, BAX, BCL9, BCL9L, BCLAF1, BCOR, BET1L, BIVM-ERCC5, BLM,
BOD1L1, BPTF, BRAF, BRCA1, BRCA2, BRD7, BRD9, BRPF3, BTBD9, BUB1B, C1QTNF1, C2CD5, CABLES1, CABP1, CALD1, CAMK1D, CAMSAP2, CARD11, CARMIL2, CARS1, CASP3, CASP8, CASS4, CAST, CBX4,
CCAR2, CCNB2, CCNY, CCR5, CCT2, CD74, CDC25A, CDC25B, CDC37, CDC42EP1, CDC42SE2, CDC5L, CDCA8, CDK13, CDK16, CELSR1, CENPC, CENPE, CENPF, CEP131, CEP152, CEP164, CEP350, CEP97, CERT1,
CGAS, CGN, CGRRF1, CHAMP1, CHD3, CHD4, CHD8, CHGB, CKB, CLCN2, CLCN7, CLK2, CLMN, CLTC, CNNM3, CNR1, COIL, COPA, CPAP, CPS1, CSNK1E, CSNK2A2, CTCF, CTNNAL1, CTNNB1,
CTTN, CXADR, CYLD, DAPP1, DCAF1, DCAF5, DCHS1, DCLK1, DCTPP1, DDRGK1, DDX20, DDX3X, DDX41, DDX54, DENND4A, DENND4B, DGCR8, DHX36, DICER1, DLGAP1, DMXL1, DNAJB12, DNTTIP2, DOCK6, DOCK7,
DSG2, DST, DTD1, DUOX1, DUSP16, DVL3, EBNA1BP2, ECHS1, EEF1A1, EEF1A2, EEF1G, EEPD1, EFHD2, EGLN2, EIF1AX, EIF1AY, EIF2D, EIF3A, EIF4B, EIF4G1, EIF4H, EIF5B, ELAVL1, ELF2, EMD,
ENPP1, ENTREP3, EPB41L1, EPB41L2, EPB41L4A, EPHA2, EPRS1, ERBIN, ERCC5, ERCC6L, ETHE1, EVI5L, EXOC3L2, EXPH5, EZH2, EZHIP, FAM219A, FAM50B, FAM53B, FAM53C, FANCA, FANCB, FASN, FBXO30, FCHO1,
FCHSD2, FER, FERMT3, FFAR4, FGD5, FHOD1, FKBP15, FLNA, FLNB, FLNC, FLOT1, FLYWCH1, FMN2, FOXK1, FOXO3, FRMD4B, FRMD5, FRMD8, FTSJ3, FXR1, GABRB1, GANAB, GAP43, GATA2, GCN1,
GFI1, GGA3, GGPS1, GID8, GIT1, GIT2, GLI2, GNA15, GNAI2, GNG12, GOLGB1, GORAB, GPATCH2, GRK4, GRK7, GSK3A, GSK3B, GTF2B, GTF2I, H2AC18, H2AC19, H2AC20, H2AC21, H2AC6, H2AX,
H2BC10, H2BC12, H2BC12L, H2BC13, H2BC14, H2BC15, H2BC18, H2BC21, H2BC26, H2BC4, H2BC5, H2BC6, H2BC7, H2BC8, H2BC9, HACL1, HASPIN, HAUS8, HDAC2, HDAC4, HDAC7, HLA-A, HNRNPA2B1, HNRNPF, HNRNPLL,
HOXC10, HSH2D, HSP90AA1, HSP90AB1, HSPA6, HSPB6, HSPB7, HSPB8, HUWE1, ICOSLG, IFFO1, IFNAR2, IGF1R, IKBKE, ILF3, IMMT, INCENP, INSR, INTS12, IP6K1, IQSEC1, IQSEC2, IRAK1, IRF2BP2, IRF4,
IRS2, ITGB4, ITPRID2, IWS1, JAK1, JPH1, JPH2, JRK, KANK2, KAT14, KCNC4, KCNE5, KCNMB4, KCNQ1, KIF14, KIF1B, KIF20A, KIF20B, KIF21A, KIF2C, KIT, KLC2, KMT2A, KMT2D, KRT18,
KRT19, KRT6A, KRT6C, KRT8, KTN1, LAP3, LAT, LAT2, LBR, LDHB, LEO1, LGMN, LIMA1, LIMD1, LMCD1, LMNA, LMNB1, LMO7, LRBA, LRRFIP1, LRRFIP2, LRRK1, LSR, LTV1, LUC7L,
LUC7L2, LYST, MACF1, MAGED2, MAGI1, MAGI3, MAP1B, MAP1LC3A, MAP1S, MAP2, MAP2K1, MAP3K20, MAP3K3, MAP4, MAP6, MAPK1, MAPK1IP1L, MAPK7, MAST2, MAST3, MAST4, MAT2B, MATR3, MBD4, MC4R,
MCC, MCM9, MCRS1, MCU, MDC1, MDH2, MDM2, MFAP3L, MFF, MIA3, MICAL1, MIGA1, MIP, MLIP, MLPH, MORC2, MSN, MSR1, MTA2, MTCL2, MTDH, MTSS2, MYB, MYBPC3, MYCT1,
MYH1, MYH10, MYH11, MYH14, MYH2, MYH3, MYH6, MYH7, MYH9, MYLK, MYO18A, MYO5A, MYO5B, MZT2B, NAA30, NADK, NADK2, NASP, NBEA, NCAPG, NCAPH, NCF1, NCOR2, NEBL, NECTIN2,
NECTIN3, NEDD4L, NEK4, NES, NFKB2, NHSL1, NHSL2, NHSL3, NKTR, NKX2-2, NSD1, NSD2, NSRP1, NUCLEOLIN, NUMA1, NUMB, NUMBL, NUP107, NUP35, NUP98, NXF1, OPA1, OPRL1, OSBPL10, P2RX7,
P2RY4, PACS2, PACSIN3, PAK1, PAK2, PAK4, PALM2AKAP2, PANK4, PAPOLA, PARD3, PARD3B, PAXBP1, PBK, PCNT, PDCD4, PDE7A, PDHA1, PDHA2, PDLIM3, PDXDC1, PDZK1, PEA15, PER1, PFAS, PFKP,
PHF3, PHKA1, PHKG2, PI4K2A, PIEZO1, PIN1, PIP5K1B, PKP3, PKP4, PLEC, PLEK, PLEKHA6, PLEKHA7, PLEKHG3, PLK4, PLPPR4, PNN, PNP, POLR1E, POLR3D, POP1, PPIA, PPP1R18, PPP1R3G, PPP4R1,
PRDM16, PREX1, PRKD1, PRKD2, PRKD3, PRKDC, PRPF31, PRPF38A, PRPS1, PRPS2, PRPSAP2, PRRC2C, PRRT3, PTGER4, PTGES3, PTK2, PTPN13, PTPN6, PTPRB, RAB11FIP1, RAB40C, RAB4B, RACK1, RAD21, RAF1,
RAI14, RALGPS2, RANBP2, RAP1GAP, RASGRF1, RASIP1, RASSF1, RBCK1, RBL2, RBM15, RCOR1, REEP2, REEP3, REEP4, RELCH, REPS2, RETREG3, RFX1, RHBDF1, RIC1, RIF1, RIPOR2, RMI1, RNF11, RNF214,
ROBO1, ROCK2, RPGR, RPL15, RPS11, RPS6, RPS6KA5, RPS9, RRP12, RRP1B, RSF1, RSRC1, RSRC2, RTF2, RUBCN, RUNX1, RWDD4, RYR2, S100A14, SACK1B, SAFB, SALL2, SAP30BP, SART1, SBF2,
SCAF1, SCARF1, SCN5A, SCRIB, SCYL1, SDAD1, SDF4, SEC16A, SEC62, SELENON, SENP1, SEPHS1, SERBP1, SETD1B, SETD2, SFN, SFPQ, SFXN5, SH2B1, SH3BP1, SH3KBP1, SHCBP1, SHROOM2, SHROOM3, SIAH1,
SIK2, SLA2, SLC12A7, SLC12A8, SLC19A1, SLC20A2, SLC35E1, SLC38A12, SLC38A2, SLC3A2, SLC4A2, SLC4A4, SLC6A15, SLC6A4, SLK, SLU7, SLX4, SMARCA5, SMARCD3, SNRNP200, SNW1, SNX18, SNX19, SON, SORBS1,
SORBS2, SP100, SPATA13, SPATS2, SPEN, SPIRE2, SPNS1, SPTB, SPTBN2, SQSTM1, SRCAP, SRCIN1, SRGAP2, SRRM2, SRSF3, SRSF4, SRSF7, SSH2, SST, STAB2, STARD10, STIM1, STK16, STK17B, STOX2,
STX16, STX7, SUB1, SUDS3, SUGT1, SUN1, SUN2, SUPT6H, SV2A, SYNE1, SYNM, SYNPO, SYNPO2, TAF15, TAF2, TANC1, TARDBP, TASOR2, TBC1D15, TBC1D23, TBX2, TC2N, TCERG1, TCF20, TCF3,
TCF7L2, TECPR2, TERF1, TGM1, TGM2, TICRR, TJP1, TJP2, TLE7, TMEM245, TMEM9, TMOD3, TNIK, TNS1, TNS2, TNS3, TOP1, TOPBP1, TOPORS, TP53BP1, TP53RK, TPM2, TPM3, TPX2, TRADD,
TRAFD1, TRIM2, TRIM3, TRIM36, TRIP4, TRIP6, TRPS1, TSC2, TSC22D4, TTBK1, TTBK2, TTC7A, TTN, TUBA1A, TUBA1B, TUBA3C, TUBA3D, TUBA3E, TUBA4A, TUBA8, TUBB1, TUFM, TULP4, TVP23B, TXNDC17,
TXNIP, UBAP2L, UBE2M, UBE2O, UBE4B, UBN2, UGT1A10, UGT1A7, URI1, USP20, USP24, USP34, USP43, UTP14A, UTY, VCL, VCP, VHL, VIM, VPS35L, VPS37B, VRK1, VTN, WAPL, WASHC2A,
WASHC2C, WBP1L, WDR81, WDR82, WRAP53, WRN, XK, XRCC1, XRCC5, XRCC6, XRN1, YBX1, YBX3, YTHDC1, YTHDF2, YWHAB, YWHAE, YWHAG, YWHAH, YWHAQ, YWHAZ, ZAP70, ZBTB1, ZFHX2, ZFHX3,
ZFHX4, ZFP36L1, ZFP36L2, ZMYND8, ZNF24, ZNF420, ZNF507, ZNF608, ZNF639, ZNF652, ZNF668, ZNF740, ZNF768, ZNHIT6, ZZEF1
